# chondroitin sulfate metabolic process

Organism: Homo sapiens
Source: Harmonizome dataset GO Biological Process Annotations 2023
Set type: biological process
Association: gene-biological process associations from curated gene annotations
Measurement: association by literature curation

The chemical reactions and pathways involving chondroitin sulfate, any member of a group of 10-60 kDa glycosaminoglycans, widely distributed in cartilage and other mammalian connective tissues, the repeat units of which consist of beta-(1,4)-linked D-glucuronyl beta-(1,3)-N-acetyl-D-galactosamine sulfate. They usually occur linked to a protein to form proteoglycans. Two subgroups exist, one in which the sulfate is on the 4-position (chondroitin sulfate A) and the second in which it is in the 6-position (chondroitin sulfate C). They often are polydisperse and often differ in the degree of sulfation from tissue to tissue. The chains of repeating disaccharide are covalently linked to the side chains of serine residues in the polypeptide backbone of a protein by a glycosidic attachment through the trisaccharide unit galactosyl-galactosyl-xylosyl. Chondroitin sulfate B is more usually known as dermatan sulfate. (Gene Ontology, GO_0030204)

Genes (17):
CHSY1, CSGALNACT2, CHST15, CHST3, CHST11, CHPF2, CHSY3, NDNF, UGDH, CHST13, CHST7, CHST9, DSE, CHPF, CSGALNACT1, CHST12, DSEL

Link: http://amigo.geneontology.org/amigo/term/GO_0030204
